Gene list: BRM-SIN3A complex
Species: Homo sapiens
Database: Harmonizome dataset CORUM Protein Complexes
Link: http://mips.helmholtz-muenchen.de/genre/proj/corum/complexdetails.html?id=714
Set type: protein complex
Association: protein-protein complex associations from curated complexes
Measurement: association by literature curation

Genes (15):
ACTL6A, ARID1A, HDAC1, HDAC2, PRMT5, RBBP4, SIN3A, SMARCA2, SMARCB1, SMARCC1, SMARCC2, SMARCD1, SMARCD2, SMARCD3, SMARCE1
